Organism: Candida parapsilosis CDC317
Source: Gene Ontology annotations
Aspect: molecular function
Evidence codes: IEA electronic annotation

Genes annotated directly (2):
- CPAR2_405120 (cyclin-dependent serine/threonine protein kinase): enables, IEA
- HOG1 (mitogen-activated protein kinase): enables, IEA

Further genes annotated to more specific terms (1):
- CPAR2_207040 (TFIIH complex serine/threonine-protein kinase subunit)

GO term: RNA polymerase II CTD heptapeptide repeat kinase activity
Catalysis of the reaction: ATP + RNA polymerase II large subunit CTD heptapeptide repeat (consensus YSPTSPS) = ADP + H+ + phosphorylated RNA polymerase II.
Identifier: GO:0008353
Synonyms: RNA polymerase II carboxy-terminal domain kinase activity
Parent terms: is a protein serine/threonine kinase activity; is a RNA polymerase II CTD heptapeptide repeat modifying activity
Child terms with annotated genes: RNA polymerase II CTD heptapeptide repeat S2 kinase activity (1); RNA polymerase II CTD heptapeptide repeat S5 kinase activity (1)
